# nlrp1

Organism: Homo sapiens
Source: Harmonizome dataset GeneRIF Biological Term Annotations
Set type: biological term
Association: gene-biological term associations from literature-supported statements describing functions of genes
Measurement: association by literature curation

NLR family, pyrin domain containing 1. This gene encodes a member of the Ced-4 family of apoptosis proteins. Ced-family members contain a caspase recruitment domain (CARD) and are known to be key mediators of programmed cell death. The encoded protein contains a distinct N-terminal pyrin-like motif, which is possibly involved in protein-protein interactions. This protein interacts strongly with caspase 2 and weakly with caspase 9. Overexpression of this gene was demonstrated to induce apoptosis in cells. Multiple alternatively spliced transcript variants encoding distinct isoforms have been found for this gene, but the biological validity of some variants has not been determined. [provided by RefSeq, Jul 2008] (NCBI Entrez Gene Database, 22861)

Genes (8):
- CARD8 (caspase recruitment domain family member 8)
- CASP1 (caspase 1)
- IL1B (interleukin 1 beta)
- KPNA1 (karyopherin subunit alpha 1)
- NLRC4 (NLR family CARD domain containing 4)
- NLRP1 (NLR family pyrin domain containing 1)
- NLRP3 (NLR family pyrin domain containing 3)
- TNF (tumor necrosis factor)
